Organism: Mus musculus
Source: miEAA, NPInter mature

microRNAs (2):
- mmu-miR-139-5p
- mmu-miR-339-5p

microRNA set: Tcfcp2l1
